# MAF (MAF bZIP transcription factor)

Organism: Homo sapiens
Source: ChEA3, GTEx co-expression library
Content: the 300 genes whose expression follows the factor's most closely across GTEx samples

Co-expressed genes (300):
PARD6G, CLDN1, ACVR2A, DSC3, DSG1, TFAP2A, POU2F3, POU3F1, FOXN1, PTPN13, AADACL2, KRT10, TP63, TINCR, CLEC2A, COL17A1, GATA3, DEGS1, SPPL3, SPTLC3, KRT1, DSC1, PKP1, PLA2G4F, POF1B,
WNT4, JUP, PERP, TUFT1, LGALS7, DMKN, TMEM45A, KLF4, KLF8, VPS36, ADGRF2P, GAL3ST4, LRIG2, TNFRSF19, BPIFC, ANKRD35, RDH12, SACK1B, KLC3, THEM5, MAP3K1, HS3ST6, LINC00640, KRT80, DSP,
CDHR1, KCNK7, SERPINA12, ZNF750, BNIPL, EXPH5, MIDEAS, TFAP2C, EFS, ADGRF4, SDR9C7, IL20RB, WNT3, CXCL14, SERPINB7, SLC39A2, CAPNS2, KLF5, KLK7, SERPINB5, KRT14, SDR42E1, PLA2G4E, LINC01805, ACER1,
RNF227, WFDC5, ASAP3, VANGL2, MAFTRR, CD207, RARG, LY6G6C, GJB4, SACK1C, WNT16, LIPM, BICD2, CENPP, KLK5, SBSN, CYP4F12, RORA, CASP14, KRTDAP, LIPK, LGALSL, ABCA12, GJB3, NIPAL4,
EDDM13, ATAD2B, CTNNBIP1, INO80D, CYP27C1, TRPV3, ETV3, CWH43, CD1A, KLRF2, TRIM29, KLF3, NECTIN4, CARD14, EEF2K, APCDD1, TMPRSS13, NKPD1, UNC93A, MLIP-IT1, ARID1B, ALOX12B, NR1D1, EFNB1, ALOXE3,
IRF6, MAFB, EFNA4, LDB1, ITPR3, SLC10A6, IGFL2, TGM5, DLX5, DLX3, EGFR, ARHGEF19, LPIN3, BLMH, EPHB3, DNMBP, LINC02247, RPLP1, EFNA3, VAV3, LINC01254, TLCD3A, SDC1, CYP4F22, KRT77,
SGPL1, CHP2, SEMA3F, FLG, CNOT2, IGFL3, MLANA, SLC52A1, STARD5, RAB14, IL18, CERS3, XKRX, SP6, CDX4, WNT2B, GAN, EPHX3, LRP4-AS1, SUFU, ARHGEF5, ERBB2, IL36RN, DCT, DEGS2,
ATP6V1C2, ACAD9, TYR, PPP1R13L, RAPGEFL1, COL7A1, PKP3, HOPX, RNF39, KPLCE, HOXC13-AS, ADAM15, LRIG3, IL34, GPR87, TMEM254, IL17RE, REEP4, CDSN, SYT8, UNK, KRT2, LORICRIN, INAVA, PGLYRP4,
ALDH3B2, SACK1G, PSAPL1, ANO9, SERPINB12, CCL27, HNRNPA1P33, RAB38, CALML5, IL20RA, GRHL2, AHNAK2, LYPD5, GJB5, GSDMA, KPRP, ZFP36L1, MBTD1, LINC01550, PGLYRP3, LINC01229, HR, CXADR, IL36R, IDE,
SNX21, CASZ1, IFFO2, CAMSAP3, UGT3A2, SPTSSB, TET3, SMPDL3A, SIK1, ELL3, DAPL1, IL37, EGFR-AS1, TP53AIP1, SMAD5-AS1, FLG2, NIPAL1, RNF41, ASPRV1, PLEKHN1, PLA2G2F, PLA2G4E-AS1, WNT7B, LAMB4, EVPL,
GPNMB, LONRF1, PPFIBP2, CBLC, HES1, ALS2CL, CARD18, LAD1, RDH13, GSDMC, CPA4, LAMA3, TRPM1, LCE2B, PNPLA1, ITGB4, OVCH2, FAM110A, LRIT2, AJUBA, EEF1G, GLTP, DENND4C, IL36B, TBC1D10A,
ZBTB7C, TMEM79, MYCL, OR5P3, RNH1, PTPRF, ZFP36L2, RPS6KB2, MCC, LYPD6B, PPP1R14C, AMMECR1, ZBTB7B, TMEM86A, LRRC1, STK24, SACK1F, NIPAL2, PGAP2, MFSD2A, KLK11, RREB1, LYPD3, IGSF9, CDC42BPG
